# Endothelial cell, Breast

Organism: Homo sapiens
Source: CellMarker 2.0
Tissue: Breast
Condition: normal

Marker genes (3):
- CD34 (CD34 molecule): experiment (PMID 33950524)
- CD36 (CD36 molecule (CD36 blood group)): experiment (PMID 33950524)
- VWF (von Willebrand factor): experiment (PMID 33950524)

Cell Ontology: CL:0000115
Papers: A single-cell RNA expression atlas of normal, preneoplastic and tumorigenic states in the human breast. The EMBO journal 2021 (PMID 33950524)
